Ixodes ricinus: curated Gene Ontology annotations
Source: UniProt-GOA
Evidence codes: IDA direct assay; ISS sequence or structural similarity

extracellular region (cellular component, GO:0005576)
- A1EA99 (Mite group 2 allergen-like Ixo r 2): located in, IDA PMID:20388233
- Def1 (Defensin-1): located in, ISS
- P85043 (Periviscerokinin): located in, ISS

antimicrobial humoral immune response mediated by antimicrobial peptide (biological process, GO:0061844)
- Def2 (Defensin-2): involved in, IDA PMID:21504572
- Def1: involved in, IDA PMID:21504572

defense response to Gram-positive bacterium (biological process, GO:0050830)
- Def2: involved in, IDA PMID:21504572
- Def1: involved in, IDA PMID:21504572

negative regulation of chemokine activity (biological process, GO:1900137)
- V5HBW0 (Evasin P1156): involved in, IDA PMID:29679010

regulation of smooth muscle contraction (biological process, GO:0006940)
- P85043: involved in, ISS

sensory perception of itch (biological process, GO:0160025)
- Def2: involved in, IDA PMID:33358893

C-X-C chemokine binding (molecular function, GO:0019958)
- A0A0K8RDJ1 (Evasin P1162): enables, IDA PMID:31167786
- A0A0K8RAI0 (Evasin P1134): enables, IDA PMID:31167786
- A0A0K8RCE3 (Evasin P1095): enables, IDA PMID:31167786
- A0A0K8R7D4 (Evasin P458): enables, IDA PMID:31167786
- V5I3C5 (Evasin P1174): enables, IDA PMID:31167786
- A0A0K8RK34 (Evasin P1086): enables, IDA PMID:31167786
- A0A0K8R374 (Evasin P675): enables, IDA PMID:31167786
- A0A0K8RDH6 (Evasin P1074): enables, IDA PMID:31167786
- A0A0K8R5I2 (Evasin P942): enables, IDA PMID:31167786
- A0A0K8R556 (Evasin P1100): enables, IDA PMID:31167786
- A0A090XE98 (Evasin P1077): enables, IDA PMID:31167786
- V5I2G9 (Evasin P1172): enables, IDA PMID:31167786
- A0A0K8RJ67 (Evasin P1127): enables, IDA PMID:31167786
- A0A0K8RG61 (Evasin P1124): enables, IDA PMID:31167786
- A0A090XBH9 (Evasin P1090): enables, IDA PMID:31167786
- A0A0K8R4R9 (Evasin P1229): enables, IDA PMID:31167786
- A0A0K8R726 (Evasin P1078): enables, IDA PMID:31167786
- A0A0K8RKE4 (Evasin P1096): enables, IDA PMID:31167786
- A0A0K8RD51 (Evasin P1170): enables, IDA PMID:31167786
- A0A0K8RE99 (Evasin P1166): enables, IDA PMID:31167786
- A0A0K8R6B3 (Evasin P1128): enables, IDA PMID:31167786
- A0A090XBL6 (Evasin P1080): enables, IDA PMID:31167786
- A0A090XA85 (Evasin P1104): enables, IDA PMID:31167786
- V5GZ08 (Evasin P1132): enables, IDA PMID:31167786
- A0A0K8RCU3 (Evasin P1168): enables, IDA PMID:31167786

chemokine binding (molecular function, GO:0019956)
- V5HBW0: enables, IDA PMID:29679010

receptor ligand activity (molecular function, GO:0048018)
- Def2: enables, IDA (has input UniProtKB:Q8CIP3; part of sensory perception of itch) PMID:33358893
